imaginal disc development (GO:0007444)
Drosophila melanogaster, FlyEnrichr library GO Biological Process GeneRIF Predicted zscore

Set type: genes predicted for the term from their co-expression with genes already linked to it

Genes (64):
- 18w (18 wheeler)
- AGO1 (Argonaute-1)
- aPKC (atypical protein kinase C)
- B-H1 (BarH1)
- bchs (blue cheese)
- CenG1A (Centaurin gamma 1A)
- chn (charlatan)
- Cip4 (Cdc42-interacting protein 4)
- Cirl (Calcium-independent receptor for alpha-latrotoxin)
- dac (dachshund)
- Dad (Daughters against dpp)
- dally (division abnormally delayed)
- DCP2 (Decapping protein 2)
- DIP2 (DISCO Interacting Protein 2)
- dlg1 (discs large 1)
- EcR (Ecdysone receptor)
- ed (echinoid)
- Egfr (Epidermal growth factor receptor)
- elav (embryonic lethal abnormal vision)
- elB (elbow B)
- emc (extra macrochaetae)
- Eph (Eph receptor tyrosine kinase)
- ewg (erect wing)
- Fak (Focal adhesion kinase)
- Fas3 (Fasciclin 3)
- fz2 (frizzled 2)
- Gli (Gliotactin)
- grh (grainy head)
- jing (jing)
- kug (kugelei)
- Lar (Leukocyte-antigen-related-like)
- N (Notch)
- noc (no ocelli)
- Nrg (Neuroglian)
- Nrx-IV (Neurexin IV)
- numb (numb)
- ogre (optic ganglion reduced)
- Pcf11 (Pcf11 cleavage and polyadenylation factor subunit)
- PlexB (Plexin B)
- Psi (P-element somatic inhibitor)
- Ptp10D (Protein tyrosine phosphatase 10D)
- rols (rolling pebbles)
- rut (rutabaga)
- sano (serrano)
- sas (stranded at second)
- scrib (scribble)
- sd (scalloped)
- Sema1a (Semaphorin 1a)
- Sema2b (Semaphorin 2b)
- sinu (sinuous)
- so (sine oculis)
- Sxl (Sex lethal)
- tara (taranis)
- TBPH (TAR DNA-binding protein-43 homolog)
- Ten-a (Tenascin accessory)
- Toll-7 (Toll-7)
- toy (twin of eyeless)
- trn (tartan)
- vari (varicose)
- wdb (widerborst)
- wit (wishful thinking)
- wnd (wallenda)
- Wnt5 (Wnt oncogene analog 5)
- Zyx (Zyxin)
